Organism: Homo sapiens
Source: GenCC gene-disease validity submissions

Genes (1):
- TMEM107 (transmembrane protein 107): strong (autosomal recessive, Labcorp Genetics (formerly Invitae)) PMID:22698544 PMID:24901346

Disease: Meckel syndrome 13
Identifier: MONDO:0033044
